Melanoma inhibitor of apoptosis protein (ML-IAP)
Therapeutic Target Database, patented-recorded target

Gene: BIRC7
Synonyms: UNQ5800/PRO19607/PRO21344; RNF50; RING-type E3 ubiquitin transferase BIRC7; RING finger protein 50; MLIAP; Livin; Kidney inhibitor of apoptosis protein; KIAP; Baculoviral IAP repeat-containing protein 7
Class: Acyltransferase
EC number: EC 2.3.2.27
Function: Its anti-apoptotic activity is mediated through the inhibition of CASP3, CASP7 and CASP9, as well as by its E3 ubiquitin-protein ligase activity. As it is a weak caspase inhibitor, its anti-apoptotic activity is thought to be due to its ability to ubiquitinate DIABLO/SMAC targeting it for degradation thereby promoting cell survival. May contribute to caspase inhibition, by blocking the ability of DIABLO/SMAC to disrupt XIAP/BIRC4-caspase interactions. Protects against apoptosis induced by TNF or by chemical agents such as adriamycin, etoposide or staurosporine. Suppression of apoptosis is mediated by activation of MAPK8/JNK1, and possibly also of MAPK9/JNK2. This activation depends on TAB1 and NR2C2/TAK1. In vitro, inhibits CASP3 and proteolytic activation of pro-CASP9. Isoform 1 blocks staurosporine-induced apoptosis. Isoform 2 blocks etoposide-induced apoptosis. Isoform 2 protects against natural killer (NK) cell killing whereas isoform 1 augments killing. Apoptotic regulator capable of exerting proapoptotic and anti-apoptotic activities and plays crucial roles in apoptosis, cell proliferation, and cell cycle control.

Drugs by highest clinical status
Patented: PMID25980951-Compound-6 (antagonist)
